Organism: Homo sapiens
Source: miEAA, miRPathDB GO Cellular component mature

microRNAs (6):
hsa-miR-519c-3p hsa-miR-6739-5p hsa-miR-519a-3p hsa-miR-6733-5p hsa-miR-3153 hsa-miR-519b-3p

microRNA set: Cul3-RING ubiquitin ligase complex
